GO term: RNA N6-methyladenosine methyltransferase complex
Species: Candida albicans SC5314
Database: Gene Ontology annotations
Description: A RNA methyltransferase complex that catalyzes the post-transcriptional methylation of adenosine to form N6-methyladenosine (m6A). In budding yeast, the MIS complex consists of Mum2p, Ime4p and Slz1p. In vertebrates, the complex consists of METTL3, METTL14 and associated components WTAP, ZC3H13, VIRMA, CBLL1/HAKAI and in some cases of RBM15 (RBM15 or RBM15B).
Identifier: GO:0036396
Synonyms: Mum2, Ime4, and Slz1 complex; WMM complex
Parent terms: is a methyltransferase complex
Aspect: cellular component
Evidence codes: IBA biological aspect of ancestor

Genes annotated directly (2):
- KAR4 (Kar4p): part of, IBA
- CAALFM_C201650WA (mRNA (N6-adenosine)-methyltransferase): part of, IBA
